fibrillary astrocytoma
Rattus norvegicus, Alliance of Genome Resources disease annotations

A malignant astrocytoma that is characterized as a low grade astrocytoma and has material basis in neoplastic astrocytes.

Identifier: DOID:6726
Synonyms: fibrillary astrocytic tumors; fibrillary astrocytomas; fibrous astrocytoma
Parent terms: is a malignant astrocytoma
Evidence codes: IEA electronic annotation

Associated genes (1):
- Kras (KRAS proto-oncogene, GTPase): marker via orthology, IEA based on KRAS (Hsa)
